# GPI anchor binding (GO:0034235)

Organism: Mus musculus
Source: miEAA, GO Annotations indirect mature

microRNAs (21):
mmu-miR-344d-3p, mmu-miR-344e-3p, mmu-miR-369-3p, mmu-miR-374b-5p, mmu-miR-374c-5p, mmu-miR-410-3p, mmu-miR-466d-5p, mmu-miR-466f, mmu-miR-466f-5p, mmu-miR-466h-5p, mmu-miR-466i-5p, mmu-miR-466j, mmu-miR-466k, mmu-miR-466l-5p, mmu-miR-466m-5p, mmu-miR-466n-5p, mmu-miR-467e-5p, mmu-miR-467h, mmu-miR-511-3p, mmu-miR-669m-5p, mmu-miR-677-5p
